Organism: Xenopus tropicalis
Source: Alliance of Genome Resources disease annotations
Evidence codes: IEA electronic annotation

Associated genes (1):
- mettl23 (methyltransferase 23, arginine): implicated via orthology, IEA based on METTL23 (Hsa)

Disease: autosomal recessive intellectual developmental disorder 44
An autosomal recessive intellectual developmental disorder that has material basis in homozygous mutation in the METTL23 gene on chromosome 17q25.
Identifier: DOID:0081208
Synonyms: INTELLECTUAL DISABILITY, AUTOSOMAL RECESSIVE 44; mental retardation, autosomal recessive 44; METTL23-RELATED CONDITION; MRT44
Parent terms: is a autosomal recessive intellectual developmental disorder
